# Tat protein binding

Organism: Bos taurus
Source: Gene Ontology annotations
Aspect: molecular function
Evidence codes: IEA electronic annotation

Binding to Tat, a viral transactivating regulatory protein from the human immunodeficiency virus, or the equivalent protein from another virus.

Genes annotated directly: enables, IEA (5):
ACTB DLL1 CTDP1 SMARCB1 SMARCA4

Identifier: GO:0030957
Parent terms: is a RNA polymerase II-specific DNA-binding transcription factor binding
